Organism: Homo sapiens
Source: ENCODE eCLIP, as collected in the RBP Gene Set Collection v1.0 (part 1 of 2)
Content: genes whose RNA carries reproducible eCLIP peaks of the protein in the named cell line

Bound RNAs (3662):
ACTR3, TPD52L2, ZNF106, YWHAZ, MIIP, ITM2B, AIRIM, NUMA1, LAS1L, TESC, MBD4, C15orf40, RPS25, LAMTOR4, LINC00689, ANAPC5, DYNLL2, SART1, RAB5IF, SPC25, SLC6A8, ISY1-RAB43, MRPL50, FAM216A, ODC1,
RBM23, MSRB1, NOB1, SLC39A3, TRAP1, MTHFD2L, MYBL2, DESI2, MRPL51, ITGA1, HCFC1R1, PPP1R18, HNRNPD, DCPH1, MAP4, SUGP2, SAMM50, WDR77, TSNAX, PRKAB1, ABCE1, RDH11, KXD1, TMEM256, MZT2B,
COQ8A, COMMD4, HHEX, ACAT1, CLCN3, RPP14, TTLL12, LINC02987, MCRIP1, RLIM, HNRNPUL2, RPS6KA3, BRD2, FBXL4, RPL15, RPAP3, HUWE1, TENT2, PTP4A2, LRRC61, COMMD10, SLC45A4, MAP4K4, SH3BGRL2, CTSH,
IP6K1, CALU, USP16, RBM42, STYXL1, TACC3, TRA2B, SNRPA1, PDXK, VTA1, TIMM10, GNB4, SUPT20H, ADSS2, PLEC, RBM4, POLE2, PTPRA, MAP3K20, ACSL4, NUP107, SKA1, ABHD2, AIG1, PDPR,
WDR11, ZNF24, UBE2A, CCNY, SLC25A17, CHTOP, GRHPR, LRRC59, VAMP7, ELOB, ORC5, GALK1, PUF60, TIMELESS, CFAP298-TCP10L, DYNC1LI1, SEC23B, TMEM38B, DUS4L, CNOT7, TSFM, STX3, EZH2, SLC7A5, TSGA13,
CNOT10, ZZZ3, TM2D3, RPL6, SLC38A1, PSMD7, TARDBP, PRCC, H1-10, MACROH2A1, ATP1B3, SH3GLB1, HADHA, TMEM39B, LGALS1, TEDC2, AP3M1, HNRNPC, ANXA5, PCID2, TGIF2, FHL3, CD151, PDRG1, ADPGK,
PIGT, PSMD4, CERCAM, TCEAL8, DYRK3, USP9X, MZT2A, PRDX6, ZNF117, RPS3A, HNRNPA3, TFDP1, GNG5, RPL35A, IQSEC1, EEF1AKMT2, CKLF-CMTM1, ZNF770, NAMPT, PPP1R15B, KDM1B, LEPROT, LDB1, SERPINB6, TOMM5,
TKFC, TULP3, CUL1, ZNF8, SMIM15, FLOT2, RNF2, POMP, NAT10, SNHG32, PPP2R5D, SGO1, HMBS, ST3GAL2, MCTS2, RBMXL1, ECHDC1, GATA1, THEM4, PGPEP1, S100A6, EIF1AX, SYVN1, SLC3A2, SYNGR2,
MCTS1, EIF2AK4, TGFBR1, SLC39A6, ZFAS1, CAMTA1, BUD23, PLPPR3, DENR, CNBP, ARL14EP, MIR3610, TMEM184C, BUB1, PPM1B, RPP21, HMGN1, FBXW11, PNPLA3, VBP1, COXFA4, HMGA1, UGGT1, PRDX5, NDUFAF5,
BLVRA, MRPL49, NDUFB6, PSMB7, MAPRE1, NDUFS2, ACTR1A, CNOT3, EMC8, NOP56, NUCKS1, EGR2, UQCC3, C5orf22, CDC123, PDCD11, C1GALT1, TMEM70, GTF2H5, ALG3, RPL26, TSPYL1, RNA5SP248, CDCA2, GNB2,
CTSL, ATP6V1A, TXNRD1, MACO1, KLHDC3, FZD5, NOP14, GABARAPL2, SCAMP1, TMEM205, ATG4C, ILRUN, CD164, CDC37, PPP6R2, TLCD1, SNRPG, SELENOS, PPCS, PAQR3, PTGES2, C6orf120, ZNF672, ATP5MF, CHCHD5,
HSPH1, DDX50, TOMM34, OLA1, SMIM19, TPMT, VMA21, PDHX, UNK, CITED2, ICMT, CHID1, MICAL2, PLIN3, MBOAT7, DNAJA3, HOMEZ, RPS5, GPN3, NCDN, ZNF480, ALKBH5, PSMG4, NOL7, ZNRF1,
RRP1, SPC24, BABAM1, ATP6V1D, CHCHD1, SMIM20, GOT2, RANGRF, MRPL4, TAF15, XRCC5, MICOS10, COA1, PEDS1-UBE2V1, RIDA, SRP19, NSDHL, JPX, FAAP20, H2AC17, BMP2K, SARS2, MGST2, MAPRE2, KLF16,
PDCD6, UFL1, PSMD8, GID8, TMEM158, TXNDC5, PABPC4, PTPN11, KLHL24, DCAF7, SSNA1, BFAR, KIF20A, CHLSN, HES6, NRDC, SMC2, ANAPC15, PPIA, SYNJ2BP-COX16, CHIC2, DHRS13, CD63, PDXP, STXBP3,
SLC35A2, SLC1A5, MRPL57, TP53BP2, SEPTIN6, DHFR, PGAM1, DAZAP1, NOP10, FEM1B, USP36, DPY19L1, TRMT10C, PHF20, GMDS-DT, GEMIN2, SLC5A3, GPD2, MCRIP2, NDUFB3, DANCR, HNRNPCP2, PES1, HSBP1, DDX18,
POR, CCNB2, DIABLO, CTSZ, RRP8, POFUT2, KDM3B, PSMD5, APEX2, SSBP1, CNIH1, MRPS35, CPSF6, C10orf90, MOGS, UBE2M, BTG1, SLC35A3, FSAF1, VAMP3, POLR2D, ADK, TRAFD1, AP2M1, NCOA4,
GDE1, C11orf68, HEXIM1, MRPL38, COX14, WDR46, LRIF1, LMNB1, PTBP3, ZDHHC12, TMC6, CHPF2, RRP7A, MCRS1, SUB1, PKM, RPS3AP51, SLC48A1, DYNC2LI1, OXSR1, MNAT1, ZMYND19, SERPINH1, LYL1, PTK2,
MAGOH, ARF6, ZNF639, EIF3A, ZNF593, BUB3, PPIL4, NIPSNAP3A, PIGX, CYCS, MRPS18A, OSBPL2, YOD1, DGCR6L, MAZ, ZNF217, SCAND1, MCFD2, CHCHD10, TBCD, LYRM7, SDHB, UBE2K, RRM2B, SF3B2,
RWDD1, BAX, DBI, METTL4, TAX1BP3, BTBD1, HNRNPF, MUL1, SASS6, AK2, MIR1181, RPS21, UBE2D2, ATP11C, DNAJC8, BAG4, IFRD2, TCF19, DEXI, RAB31, POLA2, PSMA4, ARL4A, URGCP-MRPS24, RNF7,
RAD51C, TRIT1, CEP20, FZR1, THAP4, GNE, CANT1, ID3, COA7, CHURC1, ZNF669, RNF8, NOC2L, HMGB2, SLC25A4, NDUFAF3, ANKRD13C-DT, MRPL16, CIAO2A, RPA1, LCLAT1, NDUFB1, RALA, KGD4, ERAL1,
TMED5, HSP90B1, TMEM161B, SCYL2, ERV3-1, SELENOM, PCSK6, ZSWIM7, SMAD5, ATP5PD, NSA2, RRP9, SH3BGRL, BLVRB, LAP3, SNRPB, NRIP3, DSCR8, CISH, CCT8, COA3, CORO1C, EFTUD2, TNFRSF1B, CBX1,
ARGLU1, SCAMP3, HEIH, MIR3917, CBX5, CD47, NUDT16, DEPDC1, PPHLN1, CARD19, DRAP1, LYPLA2, TRNAU1AP, SNX10, LIMD1, RAD23A, DNAJC9, SLC30A5, ICAM4, EXOSC7, LDHB, MOB3A, CPSF2, GTPBP3, NIPSNAP2,
STIL, HNRNPAB, BLOC1S5-TXNDC5, PRPF8, SSU72, LRRC47, CFL1, PRKAR1A, KIF22, JRK, GORASP1, HACD3, RAC1, MYDGF, LYPLA1, CDCA7, LAMP1, BZW1, QNG1, CCS, NCAPG2, TMUB1, ERH, SETD3, TRIM58,
AUNIP, COX5A, IDH3B, VDAC3, TMEM147, MPLKIP, ATG5, HDGF, PNPLA2, BACH1, POLRMT, WDR45, CAPRIN1, KRT19, MKKS, KCNH2, SIAH1, ZNF473, GINS1, MRPL20, BCAN-AS2, STRBP, RPL14, POLDIP2, SENP5,
ZNF664, KDM4A, ZDHHC9, PTCD1, SSR1, P4HA1, ANAPC4, CD46, CALM2, HNRNPH2, GALE, CEBPG, UBOX5, YPEL5, ZC3H11A, AHCYL1, MLX, MRPL10, PDCD10, SLC44A2, ADI1, PARPBP, OSTF1, BLOC1S5, RXYLT1,
LCP1, SPTLC2, ZYG11B, C12orf57, FKBP8, POMGNT1, EFHC1, PPP3R1, KPNA6, SUPT6H, POLR2I, XPOT, PPP1CB, COPS3, CIAO1, MICOS10-NBL1, ETF1, SNRPE, COX6B1, MGAT2, PSMC4, CYRIB, ANKLE2, TOMM22, NME6,
LINC02609, SDHA, CASP8, UQCRC1, GPAT4, CCT2, RPL36AL, ZNF428, CIRBP, NCBP1, NCAPD3, VIRMA, SEPTIN2, SLC25A10, PPIL1, PPP1CC, EGLN3, MRPS7, RECQL, KATNBL1, TAGLN2, HSPE1, CYSTM1, TALDO1, TRA2A,
C19orf53, CDC25C, CCNB1, PCYT2, GSTK1, PAICS, SRCAP, AFG3L2, DSTN, CWC15, HNRNPH1, ELAVL1, TMEM160, GHITM, MRPS28, ISY1, CYBRD1, TRAPPC4, FAH, DNTTIP1, PTS, CKB, FUBP1, USP1, AKAP19,
MICU2, ROMO1, OAZ1, DDX21, ARL2, SRSF2, POLR2L, FAM174C, SNRPD3, DGCR2, PFKFB4, PTTG1IP, CYREN, KRAS, RFC5, H2BC15, TASOR, OPA1, PRIM1, CMBL, GSTO1, DNAJB11, TM2D1, CD59, SMARCB1,
AKR7A2, NAT14, RTL8A, CHST2, UQCRB, DTWD1, ATP5F1EP2, NTHL1, LYRM4, ELOVL1, PPP2R5A, DCP2, PAFAH1B3, CLASP2, SRSF1, CLINT1, ETNK1, TGIF2-RAB5IF, RNF32-DT, GTF2A2, ZC3H8, PSAT1, SAP18, SRSF9, KPNB1,
ZNF775, AGPS, SDF4, PCM1, PPID, SMARCD2, FAM177A1, MIR632, LRG1, RHBDD2, VTI1B, ALG5, REXO4, ZC3H15, INIP, CHCHD3, ZNF316, YIPF2, RNA5SP258, MAD2L1BP, CCNDBP1, RBM17, RFWD3, EED, RPL37A,
ABCF2-H2BK1, EXOC7, ZDHHC4, MRPS11, GRAMD1A, PRMT3, TUBA1B, MIEN1, DIMT1, CHCHD2, MBTPS1, C2orf42, ISYNA1, MYL6, CFAP298, PAIP2, MADD, NGLY1, YWHAH, YIF1A, PEBP1, DPH3, NDUFB9, POLR3K, ORC6,
ZNF8-ERVK3-1, TATDN1, ANKRD11, ASNS, ORMDL1, TCF3, CTBP1, CLSTN1, RNF181, CDC20, OSBPL8, TECR, PRKCI, DNAJC3, CNPY3, RPL30, DDX17, COQ5, SINHCAF, LSM4, MTFR1L, IRAK1, REPIN1, SNAP29, BCL7C,
ASH2L, SBNO1, CFAP20, CRLS1, CIP2A, CIAO2B, TFRC, BEX4, PRPS1, PPP1R14C, THAP12, MRPL33, SLC38A10, ATP2B1, MKRN2, CCDC86, CAPN1, METAP1, ARMC7, GTF3C4, NUDT3, POLG, CISD2, STON2, LAPTM4B,
KLF10, TMEM14C, GTF2B, NAA20, CMC2, MPG, TIMM17B, MRGBP, DAP3, CTDNEP1, TRMT2A, CD81, APTR, SARS1, RIOK1, PXN, NUP37, COPS2, CTNNB1, WDR6, TMEM126A, CCDC47, MDH1, RER1, GDPD1,
ZNF706, NDUFA6, EMD, RIT1, TMEM203, TBCC, CDT1, ZNHIT1, WARS1, ARHGEF25, RAB7A, VEZF1, TNPO1, GET4, USP10, IMMP1L, YBEY, PRCP, DPM1, ZC3HC1, ATP6V1G1, MANEA, RTN4, ABITRAM, EGLN1,
ANXA1, CDC42BPA, PSMD3, TRIM27, ZKSCAN8, SNRNP48, NIFK, SF3B5, RNPEP, APEX1, RBM12, PCMT1, LBR, TTC4, ANKHD1, CAND1, WDR24, MAT2B, DSCAM, SLC39A4, GPAA1, TCAF1, URI1, BRI3, ARL2-SNX15,
PNRC2, PPIB, ILKAP, TYW2, LINC00526, COQ9, GNL1, ARMC6, SAR1A, TMEM263, RPL36, PEX13, UBE2N, USB1, C1orf174, SUN1, BRF2, PNMA1, ATP5MK, PUM2, NF2, RNPEPL1, BTG3, PMS1, EIF2B1,
XPO1, POGK, BID, RAD21, BRMS1, MRPL32, NAA10, RAB35, SELENOF, NORAD, RAB11B, POLR2G, TMEM33, MKI67, LNPK, STXBP1, SLC35B1, INO80E, MRPS33, C1D, UBA6, EIF5, NME1-NME2, PPP4C, TRAPPC3,
DCPS, ARL10, CAST, YES1, PFKP, ANAPC7, GMFB, ADISSP, ARF3, TPST2, NEDD8, TMEM223, PSMA7, H4C3, HBQ1, ADIPOR1, YTHDF3, CKAP5, ELOC, YWHAG, TMX1, BCAT1, BLTP2, PNO1, CMAS,
CDK6, C11orf24, SEC22C, ELF2, ARPP19, YEATS4, EEF1E1-BLOC1S5, RAB1A, TIMP1, GLA, ZC3H7B, COMMD3-BMI1, PDIA6, LDHA, NAE1, PTPA, CTNNBIP1, BCAP29, CALM3, SUSD1, ZNF74, CAVIN1, SRP14-DT, TOMM7, GCSH,
SEH1L, UBXN7, ERP44, NDUFV1, AHNAK, BTF3, PDHA1, GYPC, ZNF273, MRPL11, LAMTOR1, USF1, FANCL, POMK, PDCD6IP, SLIRP, EMC10, POC5, RPN2, MAD2L1, PHF7, POLR1E, GADD45A, ACBD6, LETM1,
MPHOSPH10, VAMP8, CDC42, ATG12, NMT1, H2AC12, PLBD2, TM9SF3, CEP76, TXNL4A, PDAP1, CNIH4, IARS2, PRPF38A, FAM178B, BST2, SNRPF, CLNS1A, MEN1, TLCD4-RWDD3, MIR3652, ATF2, NDUFC1, H2BC13, PSMD9,
PSMG2, PLEKHF2, MIR7846, RPL38, TUFM, UQCC2, SUMO1, ANP32B, YBX3, TYMS, USP15, HSPA4L, IER3IP1, ABCF1, G6PC3, ZNF280B, SNRNP200, EIF3G, IDH3G, RNF187, WDR83OS, HSDL1, UQCC5, NFKBIB, SNX19,
CARHSP1, CCDC25, LSM2, OVOL2, MICU1, PGK1, SRP54, SLC71A1, TUSC2, PPA1, SDHAF3, ARPC5L, LRRCC1, UBL4A, DYNLT1, RNF4, SSRP1, DHX9, KRT10, RAB5C, RPL22L1, DDX56, LIMS1, PCSK9, SHISA5,
TIMM23, COPS6, NDUFA9, C5orf15, ASPH, PBK, UBE2T, PSME1, HNRNPU, HAUS2, UBE2F, DTYMK, NAA38, TPRKB, C19orf25, GCOM1, HTD2, UBALD2, KYAT3, SACK1D, EMC1, HMOX2, RBM10, CHML, UBXN6,
YARS2, JMJD6, DHX30, PPP6R3, COASY, EIF2AK1, ZNF622, USP33, ASNSD1, RPL27A, UBQLN1, FAM78A, MMADHC, RPN1, NDUFB8, NDUFS5, CCDC142, CIB1, ADAR, MRPL42, SLC35B2, ATP5F1D, MAPK1IP1L, MRPS16, TIMMDC1,
UQCR11, GPHRA, TTL, COX7B, NT5C, RB1CC1, CUTALP, MAGEF1, TAF6, STAT5B, UQCRC2, FADS1, PLEKHB2, DCTN4, RNA5SP426, ATP5ME, DNAJB12, TCEAL9, CT55, GTF2F1, MIR4444-1, CLTC, CAPN2, LNPEP, CDK1,
ZCCHC10, ZNF32, NGRN, PJA2, CTCF, TEX10, MRPS12, CCT4, EEF1E1, GTF3C3, CHAF1B, UXS1, PTGR3, NENF, PCGF3, MRS2, PPP1R35, ERI1, MS4A3, ZHX1, MIMS2, GTPBP4, MAGEH1, GSS, POLD2,
ZNHIT6, TNFRSF1A, MIR8072, CDHR5, EHBP1L1, PPP1R9B, NSUN4, FDPS, CD55, COX17, ZNF518B, RAVER1, ABHD5, LSM10, SRRM1, HOXB7, BRD9, PIK3CB, NEU1, OSBPL3, ZBED6, BOLA3, PARN, C11orf58, TMEM209,
HMGCR, ABCF2, MFGE8, TBC1D9B, HDAC3, BTF3L4, TERF2IP, RAF1, DDX3X, HSD17B4, VPS29, KLHDC4, CCDC137, TACO1, RPA3, FAR1, MED18, SOAT1, DCK, C1QBP, HYOU1, NANS, ANAPC1, ETFB, RPL13,
CD58, FSCN1, XK, ZDHHC7, EIF4EBP1, TMEM248, ACOT8, C6orf89, NECAP2, EBNA1BP2, SERINC3, SRSF4, RCC1, GINS2, ARL5A, RNF166, PHF19, TMEM50A, SKIC8, MIR611, THAP5, AAGAB, S100A1, CHMP2A, RABEPK,
MRPS23, DMAC2, NUDCD2, POLR2C, RAB10, RHNO1, DDX24, ADD1, CELF1, RHOBTB3, FBXO42, BLMH, SLC4A2, JPT1, ELAC2, YIPF1, UGCG, SNX6, FUNDC2, SFT2D2, BROX, LRRC41, TUBGCP2, EIF4H, POLR2A,
TMEM109, BYSL, KDM4B, NMU, DRG1, NNT, PPIE, APOE, HDHD2, KIAA0319L, SMC1A, PRUNE1, TMED9, PSMA2, MAF1, POLE4, ATP6V0A2, OST4, DKC1, TIPRL, NAA50, RPS6KB2, GLRX2, GGA2, TOP3B,
PPDPF, HMGB3, PSMB2, SGTA, DAD1, CCDC85B, NUDT15, HNRNPK, ANKMY2, GNL2, BRCA1, NUDC, TMCO1, CHMP1B, LAMTOR2, XTBD1, EHD1, VDAC2, RPS16, CEBPZ, MESD, TMEM167A, ATRN, FAM50A, SPCS1,
HMGCL, IFNAR2-IL10RB, EXOC2, UBXN2A, DDX19A, SUMO3, FH, MRPS17, GNPAT, PSMB5, CSNK2B, RPL17, NXF1, RPL36A-HNRNPH2, BPGM, SET, PHPT1, PTBP1, USP22, KLHL23, UMPS, MDH2, CDV3, PIGY, YTHDF2,
GALNT11, TRIB2, FXYD5, RPS12, CCT7, DBNL, POLR3G, MTF2, COX6C, TRAF4, NCBP2, SEPTIN5, LZTR1, BUD31, THAP7, MRTO4, NRIP1, VHL, LZIC, TWSG1, C6orf47, SRSF5, DMAC1, TRIM13, LINC01610,
ZNF195, PAFAH1B2, SLF1, RPLP2, NASP, SLBP, VPS26C, CDCA8, PCTP, ARHGEF1, HBZ, MIOS, ERCC1, LSM8, UBE2I, ANAPC13, RPL5, PDIK1L, GCLM, TMEM127, PRC1, HPF1, GPBP1, FGFR1OP2, PDCD6P1,
CXXC5, LRWD1, ARHGEF39, ZC3H18, MZT1, HEXA, EIF2S1, PSMD1, STK17A, BMS1, GOLPH3, CACYBP, RPLP0, MTX2, GPSM2, TBC1D14, TMEM97, BAD, ARPC2, NDFIP2, FMC1-LUC7L2, LINC00339, APOO, FBXO45, PEX26,
GPS1, TAPBP, GEMIN7, UCHL5, ZNF787, ISG15, RNF24, PRMT1, MYL6B, LAMTOR5, LYZ, MEPCE, NDUFAF6, ECHDC3, ACOT13, SNU13, RPUSD2, PSME2, SMIM3, C15orf61, SUCLG1, PRDX1, MDK, FKBP3, OSGEP,
PPAT, DCAF13, PRR11, NSUN2, TIA1, MID1IP1, DNMT1, POLR2J, FAM3C, GRB2, SLC35F2, PIGS, SIGMAR1, FKBP1A, TMEM219, XPO7, OPN3, EIF3M, SMIM12, EXOSC3, CALR, DUSP23, MMS22L, SH3BGRL3, EMSY-DT,
TIMM10B, H3-3B, NBR1, SLC35F5, ABCB6, NEDD8-MDP1, ST13, CENPM, IDH1, HIRA, PEMT, SRSF11, MED29, SMIM26, MTHFR, SBDS, APRT, SAP30, NICOL1, POLE3, PLIN2, METTL21A, CHERP, RLIG1, LUC7L2,
ANKHD1-EIF4EBP3, KCMF1, FBXL19, SDE2, MORF4L1, PNP, GCAT, NPM3, HSP90AB1, BANF1, ARCN1, ZFP36L2, EIF2B3, NME2, ARPC1B, PXMP4, MTMR12, MYC, SPNS1, MEA1, PAXX, GALNT2, MAN1A1, MRPL18, NFE2L2,
CHCHD7, UPF3B, TDG, ACAP3, SERTAD3, KDELR3, CCT3, FEN1, HNRNPH3, TOMM20, MRPL9, ALG2, NUTM2A-AS1, C8orf33, HSPE1-MOB4, WNK1, ATP5F1E, TRDMT1, IFITM3, TRIM39-RPP21, RCSD1, SGMS1, AUP1, EPCAM, NUP98,
EMC7, ELP1, FAXDC2, FUCA2, GRINA, BET1L, HCG18, GINM1, POLR1F, HNRNPR, SNRPB2, TMEM68, SRI, CSNK1A1, POLR2F, RPL17-C18orf32, WDR26, LEPROTL1, NRBP1, CTTN, CLPP, GSTP1, ANAPC11, WDR45B, RNF182,
PNPLA4, SELENOH, VMP1, TOR1AIP2, CDC27, SLC7A8, NAXD, SNHG30, FRRS1, FBXO22, ACTR10, POT1, STING1, H2AC15, KLHL8, ALG8, NOL11, UROD, SMDT1, EEF1B2, PRADC1, VRK2, NSL1, LINC00667, PAXBP1,
SRP14, RCL1, CAPNS1, CDC34, ALYREF, TMA7, LSR, SLC29A1, SPATA2, MLEC, PPM1G, DSC2, TPM1, AAAS, ZNF207, MAGEA12, DNPH1, ARL6IP4, EGFL7, GTF2E2, DPM3, ERGIC3, NUP160, SNRPD1, TAF11,
POP7, EIF6, ST20-MTHFS, NDC1, GCHFR, ZCCHC7, BHLHE40, OTULIN, PEX7, TSR1, SPN, CEBPB, POLR1H, FIP1L1, CTCFL, SREBF1, RPL27, TRIM52-AS1, BNIP3, MTCH2, DEPDC1B, SEC24A, NSD1, SDHAF1, SLC61A1,
TACC1, KRT10-AS1, NABP2, SPCS3, TMEM123, PSENEN, EXO1, SYF2, LRPPRC, NET1, TRIAP1, SCAMP2, TMPPE, RMDN3, PLSCR3, VPS26A, GTF3C5, NFE2, DNAJA1, BAG2, NDUFA3, RAE1, SRPK1, JAGN1, CLPX,
TMX2, SLC39A1, NUDT9, MRPL19, RPS23, DDOST, STK24, MPP1, SEPHS2, ARF5, MIX23, RDH10, IFI27L1, HAUS1, SNAPC1, NDUFV3, POLR2M, HSPA1A, PCNX3, FOXRED1, CSTB, EIF3B, PTDSS2, RACK1, METTL13,
PRMT2, MTHFD2, PPP5C, SRGN, TMX4, CDK9, ALDOC, PPP2CB, PI4KA, VAPB, ACADM, RPAIN, PPIG, NADK, GP1BB, VPS33A, MAGEB1, MRPL12, MRPS25, CLIC1, DAGLB, MTX1, BCL10, PNPT1, TNFAIP8,
E2F4, LRBA, TXNDC12, MED8, TSNAX-DISC1, CSTF2T, COMMD6, COQ3, FASTKD1, GOSR2, PSMG1, GIHCG, INTS5, UNC119B, TEX30, MIR1292, PEX11B, TMA16, IGF2BP1, COMMD7, RPUSD3, CHORDC1, GTSF1, PSMB10, SMARCE1,
ATP5F1C, TKT, COMMD2, CSNK2A1, RELA, H2AX, BABAM2, COX7A2, H2AZ2, P2RX5-TAX1BP3, NUP85, LPCAT3, RNF168, LMAN2, MTFP1, DEK, FKBP5, APBA2, COX7A2L, LARP4, LRP10, RPS19BP1, STUB1, PITHD1, SNX3

RNA-binding protein and cell line: DDX3X K562
